Organism: Saccharomyces cerevisiae S288C
Source: Gene Ontology annotations
Aspect: molecular function
Evidence codes: IDA direct assay; IPI physical interaction

Genes annotated directly (3):
- MYO3: enables, IPI with BBC1 PMID:11901111
- SHE4 (She4p): enables, IDA PMID:12725728
- SMY1 (Smy1p): enables, IPI with MYO2 (has input MYO2) PMID:27307583

Further genes annotated to more specific terms (12):
- ALO1 (D-arabinono-1,4-lactone oxidase)
- BBC1 (Bbc1p)
- BNI5 (Bni5p)
- HOF1 (formin-binding protein HOF1)
- IQG1 (Iqg1p)
- MLC1 (Mlc1p)
- MLC2 (Mlc2p)
- MYO1
- PEA2 (Pea2p)
- SRO7 (Rab GTPase-binding protein SRO7)
- SRO77 (putative Rab GTPase-binding protein SRO77)
- YPT11 (Rab family GTPase YPT11)

GO term: myosin binding
Binding to a myosin; myosins are any of a superfamily of molecular motor proteins that bind to actin and use the energy of ATP hydrolysis to generate force and movement along actin filaments.
Identifier: GO:0017022
Parent terms: is a cytoskeletal protein binding
Child terms with annotated genes: myosin I binding (1); myosin V binding (4); myosin light chain binding (2); myosin heavy chain binding (6); myosin II binding (8)
